Ventricular Fibrillation
Homo sapiens, PanelApp Australia gene panels (green: diagnostic grade; amber: borderline; red: low evidence)

This panel was developed and is maintained by VCGS.

Parent terms: is a Cardiovascular disorders

Genes on the panel (1):
- SCN5A (sodium voltage-gated channel alpha subunit 5): green, (monoallelic; Ventricular fibrillation, familial, 1, MIM# 603829) PMID:10940383 PMID:33221895
